# dimethylargininase activity

Organism: Drosophila melanogaster
Source: Gene Ontology annotations
Aspect: molecular function
Evidence codes: IBA biological aspect of ancestor

Catalysis of the reaction: N(G),N(G)-dimethyl-L-arginine + H2O = dimethylamine + L-citrulline.

Genes annotated directly (1):
- CG1764 (uncharacterized protein): enables, IBA

Identifier: GO:0016403
Parent terms: is a hydrolase activity, acting on carbon-nitrogen (but not peptide) bonds, in linear amidines
